positive regulation of mitotic cytokinesis
Gallus gallus, Gene Ontology annotations

Any process that activates or increases the frequency, rate or extent of mitotic cytokinesis.

Identifier: GO:1903490
Synonyms: positive regulation of cytokinesis after mitosis; up regulation of cytokinesis after mitosis; up regulation of mitotic cytokinesis; up-regulation of cytokinesis after mitosis; up-regulation of mitotic cytokinesis; upregulation of cytokinesis after mitosis
Parent terms: is a positive regulation of cytokinesis; is a regulation of mitotic cytokinesis
Regulates: positively regulates mitotic cytokinesis
Child terms with annotated genes: positive regulation of mitotic cytokinetic process (7)
Aspect: biological process
Evidence codes: IEA electronic annotation

Genes annotated directly (1):
- WNK1 (WNK lysine deficient protein kinase 1): involved in, IEA

Further genes annotated to more specific terms (7):
RAB11A, ECT2, EXOC7, ARF6, RAB11FIP3, NUP62CL, KIF20B
